Organism: Homo sapiens
Source: Harmonizome dataset CCLE Cell Line Gene CNV Profiles
Set type: cell line
Association: gene-cell line associations by copy number variation of gene across cell lines
Measurement: copy number variation by microarray

High copy number (385):
DDX1, NBAS, ANKRD24, HYDIN, B4GALNT4, FJX1, TRIM44, ELAVL4, COL22A1, PAMR1, ZNF133, CYRIA, KATNBL1P6, ADGB, STXBP5, CPNE2, SLC12A3, HERPUD1, CETP, NLRC5, MT3, MT4, BBS2, OGFOD1, AMFR,
NUDT21, MT1M, MT1L, MT1JP, MT1E, MT1A, MT2A, MT1DP, MT1B, MT1F, MT1IP, MT1G, MT1X, MT1H, PSME3IP1, HEXB, GNAO1, SLC1A2, CD44, STXBP5-AS1, MIR138-2, NUP93, ARMCX1, GLA, HNRNPH2,
ARMCX6, ARMCX2, ARMCX3, PDHX, LOC440028, SBF2-AS1, SWAP70, RPL36A, BTK, ARMCX4, RPL36A-HNRNPH2, PRMT2, AGBL4, CFAP410, AIRE, DNMT3L, PFKL, ICOSLG, MYCN, MYCNOS, DIP2A-IT1, YBEY, C21orf58, PCNT, TSPEAR-AS2,
KRTAP10-3, KRTAP10-1, KRTAP10-2, KRTAP10-4, KRTAP10-5, KRTAP10-7, LINC00163, PICSAR, SSR4P1, UBE2G2, SUMO3, PTTG1IP, KRTAP12-1, KRTAP12-2, KRTAP10-8, KRTAP12-4, KRTAP12-3, KRTAP10-11, KRTAP10-9, KRTAP10-12, TCF23, CGREF1, ABHD1, PRR30, PREB,
OST4, MAPRE3, AGBL5, TMEM214, EMILIN1, KHK, SLC5A6, ATRAID, CAD, RRP1, LOC284837, CSTB, PDXK, MCM3AP-AS1, LSS, MCM3AP, DPYSL5, PDE4DIP, LRRC3, LRRC3-DT, TRPM2, FTCD, SPATC1L, KRTAP10-6, LINC01547,
SLX9, SBF2, ITGB2-AS1, ITGB2, PWP2, GATD3, KRTAP10-10, RRP1B, LOC100129027, LINC01548, COL6A1, EPCIP, PAXBP1-AS1, CFAP298, EPCIP-AS1, TRAPPC10, AGPAT3, RBL2, S100B, LINC00160, OLIG1, OLIG2, ADARB1, LINC01426, LOC642852,
POFUT2, CLIC6, MIR155, LINC00515, MIR155HG, LINC00158, JAM2, ATP5PF, GABPA, KRTAP19-5, KRTAP19-4, KRTAP19-2, KRTAP19-3, KRTAP19-1, KRTAP13-3, KRTAP13-4, KRTAP15-1, GRIK1-AS1, KRTAP23-1, KRTAP27-1, KRTAP13-1, KRTAP13-2, MIR4327, KRTAP26-1, KRTAP24-1,
KRTAP25-1, LINC00307, CLDN8, LINC00319, LINC00313, SYNJ1, LINC00310, TCP10L, DONSON, IL10RB-DT, IFNAR2, PCBP3, PAXBP1, IFNGR2, COL6A2, IFNAR1, KRTAP19-8, SMIM11, KCNE2, RCAN1, CRYZL1, DIP2A, COL18A1-AS2, COL18A1-AS1, LOC339622,
SLC5A3, CLDN17, LINC00649, ATP5PO, APP, KRTAP19-7, KRTAP21-3, KRTAP21-2, KRTAP20-3, KRTAP20-4, KRTAP6-3, KRTAP19-6, KRTAP21-1, KRTAP6-2, KRTAP11-1, KRTAP7-1, KRTAP20-2, KRTAP20-1, KRTAP8-1, KRTAP22-2, KRTAP22-1, KRTAP6-1, LINC00159, SOD1, MRAP,
MIS18A, SCAF4, RUNX1-IT1, LINC00317, MRPS6, SON, GART, ADAMTS1, LINC00113, ADAMTS5, MIR4759, TMEM50B, EVA1C, URB1, SNORA80A, URB1-DT, LINC00161, TMPRSS15, KCNE1, LINC00314, DNAJC28, LINC00308, LINC03147, MIR802, C21orf91,
C21orf91-OT1, MRPL39, D21S2088E, DNAJC27, EFR3B, ADCY3, ITSN1, HEMK2, LINC00320, MIRLET7C, MIR99A, LINC00189, BACH1, USP16, CCT8, MAP3K7CL, LTN1, RWDD2B, CHODL, RUNX1, WDR4, TSPEAR, GRIK1-AS2, CYYR1, GRIK1,
DNAJC27-AS1, DSCAM-IT1, LINC00323, MIR4760, DSCAM-AS1, FAM3B, MX1, MX2, BACE2, PLAC4, MIR3197, RIPK4, LINC00112, LINC00479, LINC00111, TIAM1, CBS, U2AF1, PKNOX1, ARHGAP8, PDE9A, CBR1, SETD4, NDUFV3, LINC01549,
VPS26C, DSCR9, CRYAA, PRDM15, MIR3605, ZBTB21, ZNF295-AS1, IL10RB, ABCG1, TFF3, DYRK1A, PIGP, RIPPLY3, MIR125B2, TFF2, PCP4, UMODL1-AS1, ZSCAN20, RSPH1, TFF1, TMPRSS3, UBASH3A, CBR3, CXADR, BTG3,
PHC2, SIM2, KCNJ6, CHAF1B, IGSF5, MORC3, DSCAM, SLC37A1, CBR3-AS1, B3GALT5, HLCS, CLDN14, C2CD2, LINC00114, ETS2, KCNJ15, SIK1, DOP1B, LCA5L, SH3BGR, MIR99AHG, KRTAP9-2, DSCR10, GET1, LIPI,
PSMG1, DSCR4, BRWD1-AS1, ANKRD20A11P, NRIP1, DSCR8, BAGE, NCAM2, TTC3, HSPA13, HMGN1, B3GALT5-AS1, BRWD1, LOC100133286, SAMSN1, SAMSN1-AS1, LOC388813, ABCC13, RBM11, HUNK, PRR5, ANKRD30BP2, BAGE4, BAGE2, BAGE3,
RALGAPA2, SLC19A1, LATS2, POTED, XPO4, UMODL1, RNU6-52P, TUBA3C, MIR4499, EEF1AKMT1

Low copy number (1045):
ZWINT, ANK3, PRRG1, LEKR1, BOLL, PLEK, TAFA2, SFTPD, PDE3A, SUPT3H, ZNF83, CD247, TOMM20, SNORA14B, HHLA1, IQCJ, FAM95A, TEKT4, LOC442028, ANKRD20A8P, MDS2, TMEM132D, CDCA7, MAP3K20-AS1, PLET1,
SHLD2, CLDN10, CLDN10-AS1, PROM2, KCNIP3, MAL, PLA2R1, COX5B, VWA3B, CNGA3, MAP3K20, MRPS5, ZNF514, ZNF2, TRIM43, BLOC1S5-TXNDC5, SYT6, SP3, C2orf15, LIPT1, LYG1, TXNDC9, CNPY2, IL23A, PAN2,
APOF, STAT2, MIP, SPRYD4, GLS2, UNC50, COA5, FAHD2A, TRIM43B, ARID5A, NEURL3, FAHD2CP, ADRA2B, SNRNP200, ASTL, CIAO1, ITPRIPL1, GPAT2, TMEM127, STARD7-AS1, STARD7, DUSP2, MGAT4A, ACTR1B, ZAP70,
LYG2, TSGA10, CHST10, PDCL3, REV1, MITD1, EIF5B, MRPL30, IL18RAP, MIR4772, IL33R, IL18R1, ZC3H10, RPL41, PA2G4, ESYT1, AMIGO2, PRIM1, NACA, PTGES3, ATP5F1B, COQ10A, BAZ2A, CS, SNORD59B,
SNORD59A, NABP2, MYL6, MYL6B, SLC39A5, TIMELESS, RNF41, RBMS2, RAB5B, SUOX, PMEL, CDK2, DGKA, PYM1, MMP19, DNAJC14, TMEM198B, ORMDL2, SARNP, GDF11, CD63, RDH5, ITGA7, BLOC1S1, BLOC1S1-RDH5,
TMT1B, IQCJ-SCHIP1, OR6C75, OR6C65, OR6C76, OR6C2, OR2AP1, OR6C70, OR6C68, OR6C4, KANSL3, FER1L5, LMAN2L, ANKRD39, ANKRD23, CNNM3, CNNM4, MIR3127, PCED1B-AS1, PCED1B, MIR4698, NCAPH, FIGN, C2orf92, NMS,
LONRF2, TMEM182, SLC67A2, SLC9A2, RNF149, RPL31, SNORD89, MIR5696, TBC1D8, CNOT11, RPS26, IKZF4, ERBB3, TAC3, KLK15, ANKRD52, SMARCC2, HSD17B6, PXN-AS1, PXN, PLA2G1B, SIRT4, OR6C3, OR9K2, GCG,
FAP, GCA, DPP4, BICDL1, FAM178B, SEMA4C, AVIL, EEF1AKMT3, TSFM, METTL1, TMEM131, RPLP0, RAB35, CRACDL, RPAP3, IL1R2, INPP4A, KCNH3, MCRS1, FAM186B, TUBA1C, RHEBL1, TUBA1A, PRPH, SPATS2,
LOC100335030, DNAJC22, TROAP, C1QL4, MYO1A, ZBTB39, ACKR5, NAB2, NEMP1, STAT6, SHMT2, COXFA4L2, MIR1228, R3HDM2, STAC3, LRP1, NXPH4, CALCOCO1, MIR196A2, HOXC13-AS, HOTAIR, HOXC11, HOXC10, HOXC13, HOXC12,
RFX8, MSI1, CSRNP2, TMPRSS12, OR6C74, MIR1178, PRKAB1, OR6C6, IFIH1, OR10A7, RPL6, IL36R, AGAP2, TSPAN31, AGAP2-AS1, CDK4, MARCHF9, B4GALNT1, ARHGEF25, SLC26A10P, DTX3, MIR26A2, INHBE, ARHGAP9, MIR4498,
RND1, PRKAG1, KMT2D, WNT10B, DDX23, CACNB3, DDN, MIR4701, ADCY6, SPMIP11, CCNT1, ENDOU, SNORA2B, LRIG3, SMARCD1, ASIC1, LOC283332, AQP2, AQP6, AQP5, GPD1, RACGAP1, BCDIN3D-AS1, BCDIN3D, FMNL3,
DYRK2, PRPF40B, LMBR1L, TUBA1B, DHH, NPFF, TARBP2, AMHR2, PRR13, MAP3K12, SP7, SLC61A1, RDH16, SDR9C7, ECRG4, MIR663B, TMBIM6, ITGB7, CSAD, ZNF740, RARG, IGFBP6, DUSP19, RGPD3, MIR1293,
LIMA1, CERS5, COX14, ATF7, LOC100652999, LOC100240734, LINC02381, MIR3198-2, HNRNPA1, NFE2, CBX5, COPZ1, MIR148B, ITGA5, ZNF385A, GPR84, GTSF1, PCBP2, HOXC9, HOXC8, HOXC6, ATP5MC2, RFC5, PEBP1, RGPD4,
OAS1, CFAP73, SLC8B1, DDX54, RITA1, DRC10, TPCN1, COX6A1, TRIAP1, GATC, SRSF9, LHX5, DYNLL1, NRAV, LRRC10, CCT2, MIR3913-2, MIR3913-1, SDSL, SDS, GALNT13, LETMD1, HIGD1C, TMT1A, LYZ,
MIR1279, YEATS4, PSMD14, IL1R1, INHBC, FAM186A, HRK, MIR4472-2, LOC100506844, ATP23, PIP4K2C, DCTN2, MBD6, DDIT3, MARS1, NAA25, ERP29, TMEM116, TRAFD1, CTDSP2, DISC1, TSNAX-DISC1, FKBP11, WNT1, ARF3,
MAP4K4, SNORA2C, KANSL2, SNORA2A, MIR1291, SLC9A4, LALBA, OR8S1, CAND1, ANP32D, LYLDT1, SLC5A7, RGPD4-DT, SP1, AAAS, MYG1, PFDN5, ESPL1, NCKAP5L, KRT3, KRT1, KRT2, KRT76, KRT6B, KRT6C,
KRT6A, KRT5, KRT74, KRT73, KRT72, ST6GAL2, SLC38A2, HNF1A-AS1, HNF1A, PLGLA, PHETA1, LLPH, ACADS, MIR4700, UNC119B, MLEC, LOC100240735, SMUG1, MUCL1, GLYCAM1, DCD, LACRT, NCKAP1L, PPP1R1A, PDE1B,
MIR615, HOXC5, HOXC4, ZNF641, WSB2, H1-7, VSIG10, OAS3, DTX1, RPH3A, OAS2, PLBD2, POP5, NR4A2, GPD2, SUDS3, SLC4A8, RNF10, ERMN, ACVR1, DAZAP2, BIN2, POU6F1, TFCP2, SLC11A2,
OR6C1, OR10P1, CPSF6, LOC100507250, SLC35E3, RAP1B, SNORA70G, NEUROD4, RASAL1, HSPB8, USP30-AS1, MAP1LC3B2, LINC00173, ADAM1A, OS9, KRT7, LINC00592, KRT81, CYP27B1, RPSAP52, TESPA1, GLI1, KRT18, HELB, SNORA49,
SLC48A1, DRC2, FHL2, MRPS9, LINC01114, POU3F3, GPR45, TGFBRAP1, LINC01102, PANTR1, SLC16A7, FAIM2, IL1A, IL1B, CKAP2L, IL37, SLC20A1, FLJ42351, CHCHD5, POLR1B, TTL, HECTD4, ALKBH2, FLJ12825, CAMKK2,
LOC100130238, EP400P1, DDX51, GALNT9, NOC4L, TMBIM4, LOC285000, UXS1, KRT71, KRT79, KRT78, PTPRB, KRT77, SOAT2, OASL, SH2B3, CABP1, CUX2, ASB8, PFKM, CCDC184, OR10AD1, SENP1, COL2A1, TMEM106C,
RAN, LOC283335, TFCP2L1, TSN, TMEM37, CFAP221, TMEM177, PTPN4, CELA1, KCNMB4, NPAS2, SCN8A, BEST3, COQ5, ACVR1C, CYTIP, UPP2, CNOT2, FBXO21, SMAGP, WDSUB1, MIR4785, TBR1, SLC4A10, CPM,
NUP107, TMEM233, MDM2, LRCOL1, USP30, KRT82, TBX3, FOXD4L1, SPRING1, IL36RN, IL36A, IL36B, PAX8, PAX8-AS1, MAPKAPK5-AS1, XPOT, TBK1, ALDH2, MIR548Z, MIR548C, KIF5A, HDAC7, RAPGEF3, AVPR1A, RXYLT1,
TSLIG2, GCN1, LINC02874, LOC100499194, MIR4782, SH3RF3-AS1, IL36G, ACTR3, ANKRD30BL, FOXN4, UNG, KCTD10, SPPL3, SULT1C2, CCDC138, P2RX4, KICS2, IRAK3, KRT4, CCDC60, MIR620, SLC38A4, MYL2, VHRT, TMEM185B,
PTPN11, STX2, FBRSL1, TBC1D30, DBI, NIFK, NOS1, DPP10-AS1, LINC01101, DDX18, CCDC93, MIR4267, GALNT6, GALNT5, GNS, PTPN18, RNFT2, SVOP, DAO, LINC00934, KRT86, LARP4, IL38, PSD4, TBX5,
TBX5-AS1, MAPKAPK5, MSRB3, LINC02389, ZC3H8, ZC3H6, RGPD8, EP400, CD302, SFSWAP, MMP17, MIR4266, MIR4265, PUS1, LOC389033, AFF3, SOWAHC, SLC35F5, LINC01191, PROC, MIR4783, IWS1, LIMS2, GPR17, MYO7B,
SAP130, POLR2D, AMMECR1L, SFT2D3, IFNG, IL26, SAXO6, IL22, SULT1C3, SULT1C4, GCC2, RANBP2, IMP4, VMA22, MMAB, UBE3B, C12orf56, ANAPC5, RABL2A, GIT2, HMGA2, P2RX7, ZFC3H1, THAP2, C12orf43,
INHBB, INSIG2, EN1, TCTN2, EIF4B, PPP1CC, RNU4ATAC, C2orf76, C1QL2, P2RX2, CCDC148-AS1, LINC01465, MIRLET7I, MON2, ATF1, HVCN1, TCTN1, MARCHF7, KCNH7, POTEE, GPR148, FICD, ISCU, SART3, CORO1C,
SELPLG, TMEM119, ANAPC7, RAD9B, ARPC3, ATP2A2, SNRNP35, GPN3, VPS29, FAM216A, DIP2B, RILPL1, MIR3908, TMED2, DDX55, RILPL2, KMT5A, LEMD3, IFT81, WIF1, FBXW8, ACAD10, C12orf76, ANKRD13A, MERTK,
TMEM87B, SEPTIN10, ULK1, PAH, LINC00485, LINC00938, RAB6C, CYP27C1, UGGT1, HS6ST1, WDR33, LINC01257, PVT1, ASCL1, CCDC74A, SCTR, SULT1C5P, LOC440910, RAB6D, LINC01120, TMEM263, GTF2E1, CRY1, APPL2, NOPCHAP1,
MVK, RIC8B, MIR4497, LINC03124, FAM222A, FAM222A-AS1, TCHP, LOC401010, C12orf75, FAABTP, TBC1D15, MRS2P2, PTPRR, LOC100144595, LRRK2, VDR, CCDC63, RALB, BUB1, CCDC74B, MED15P9, MTLN, MALL, ERCC3, MAP3K2,
FAR2P2, ZNG1B, RAB3IP, EPB41L5, PKP4, PPTC7, RASSF3, GNPTAB, FAM168B, PLEKHB2, AMER3, TSPAN8, ITGB6, SSH1, ABCD2, MIR4304, ARL6IP4, OGFOD2, SMPD4, CDK2AP1, MTRFR, EIF2B1, BRAP, MORN3, MLXIP,
ANAPC1, RAB6C-AS1, LRATD1, DRAM1, SYCP3, REDIC1, HCFC2, MTERF2, TCP11L2, LOC100505978, TRPV4, GLTP, SLC38A1, RAB21, KRT8, FZD10, FZD10-AS1, MED13L, ATP6V0A2, TUBA3D, DPY19L2, KIF21A, LOC100507334, TWF1, TANK,
RBMS1, ARHGEF4, ORAI1, TRHDE-AS1, PITPNM2, LOC100507091, CLASP1, MPHOSPH9, DIABLO, B3GNT4, VPS33A, FBLN7, GPC5, C12orf42, SCAF11, SPIC, WASHC3, PSMD9, IGF1, TDG, HSP90B1, UQCC6, MIR3652, NFYB, GLT8D2,
NT5DC3, SETD1B, LINC01089, WASHC4, MIR3679, CKAP4, CDRT15P3, RNF34, MIR3922, DDX11L2, MIR4784, USP15, LOC100190940, ARL6IP6, SRGAP1, MARCO, MZT2A, PIWIL1, PUS7L, IRAK4, IL31, PGAM5, KRT83, SBNO1, GTF2H3,
BCL7A, ZCRB1, GYPC, CREG2, LOC100287010, ARL1, UTP20, KRT84, HPD, SLC17A8, NUP37, PMCH, MYBPC1, LIMS1, PRDM4, ASCL4, PWP1, WSCD2, LOC728739, RHOF, SLC41A2, RFX4, NUAK1, LOC100287944, ALDH1L2,
FAM138B, CLIP1-AS1, CLIP1, ACMSD, CCNT2, CCNT2-AS1, MAP3K19, HIP1R, HCAR3, HCAR1, DENR, CCDC62, STAM2, TRHDE, VWC2L-IT1, FRS2, ABCB9, CCDC148, LRRC43, PPM1H, SLC9A7P1, TMEM120B, CIT, METAP2, HAL,
ELK3, NIFK-AS1, LY75, RPRM, RIF1, MIR4773-2, MIR4773-1, NMI, TNFAIP6, RBM43, CMKLR1, ARID2, MIR331, MIR3685, ARL5A, GAS2L3, RAB3GAP1, CHPT1, LY75-CD302, DBX2, ZCCHC8, CNTN1, VPS37B, HCAR2, CCDC92,
FAHD2B, SRRM4, DEPDC4, SCYL2, STEAP3, MIR4303, DAPL1, BAZ2B, TMPO-AS1, LOC643770, LGR5, MIR1251, USP44, LTA4H, CCDC38, RSRC2, SH3RF3, MIR5700, CEP83-DT, LOC100507600, PARPBP, VWC2L, KDM2B, RACGAP1P1, WASH2P,
MIR135A2, MIR5188, UBC, DHX37, ZNF664, DNAH10, CDK17, BLTP3B, EDAR, CXCR4, AMDHD1, TMPO, ANKLE2, TNS2, CFAP251, SNORA53, KNTC1, TESC, LOC349160, YY1P2, LCT, MCM6, DARS1, MIR128-1, PPHLN1,
GGT3P, MMADHC, MYO1H, LYPD1, PLEKHA8P1, NXPH2, CPNE8, RFLNA, PRPF40A, AACS, ACTR6, PRICKLE1, LINC00939, SNRPF, SLC25A3, STAB2, KRT19P2, NR2C1, MIR492, NDUFA12, TTC41P, UBXN4, PGR, CEP83, NTN4,
LINC00943, RND3, MIR4435-2HG, ACACB, TAOK3, ATXN7L3B, LOC100507377, KIF5C, KERA, LUM, EPYC, CCER1, SLC15A4, GOLGA2P5, PXMP2, MIR1827, ZRANB3, APAF1, IKBIP, KCNJ3

Gene set: NCIH2106
disease: large cell neuro- endocrine carcinoma (lung primary) (Cell Line Ontology, CLO_0008050)
